Organism: Bos taurus
Source: Gene Ontology annotations
Aspect: molecular function
Evidence codes: IBA biological aspect of ancestor; IEA electronic annotation

Genes annotated directly (4):
- ACD: enables, IEA
- PIF1 (PIF1 5'-to-3' DNA helicase): enables, IEA
- POT1 (protection of telomeres 1): enables, IEA
- TEN1 (TEN1 subunit of CST complex): enables, IBA

GO term: telomerase inhibitor activity
Binds to and stops, prevents or reduces the activity of telomerase.
Identifier: GO:0010521
Parent terms: is a enzyme inhibitor activity
